RUNX2 (RUNX family transcription factor 2)
Homo sapiens, ChEA3 tissue library, lymphatic

Content: genes co-expressed with the factor in samples of this tissue

Co-expressed genes (300):
TXK, KLRB1, GPR68, IL2RG, SPN, TRGC1, STN1, SLC4A10, EMBP1, PTGDR, IFITM1, KIT, IPCEF1, BIN2, FAM120B, SH2D1B, RP11-217O12.1, TBC1D31, RP11-705C15.2, RP11-452D12.1, CD96, RAPGEF6, TMEM229B, SCYL3, PTPN22,
BMAL1, SLA, TIAM1, RP4-742C19.12, MPZL3, TMIGD2, PTPN7, BCAS1, TRDC, TNFSF14, ABHD13, PRAM1, ARHGAP15, TRGV9, LST1, IL4I1, YWHAEP7, STK26, FXYD5, IFITM2, SF3A3P2, IST1, CBLB, SMAP1, INPP4B,
SELPLG, CASS4, STAT4, KB-1396H2.2, LTA4H, LIF, PTPN4, EMP3, ZBTB16, KRT86, YWHAZ, S100A4, PDE6G, TOMM20P2, SCML4, DAZAP2, TSPAN32, KRT83, BCAS2P2, TTC31, TES, TEX30, IL18RAP, ARHGEF6, CALHM2,
TRGV7, ARHGAP9, GIT2, KLHL28, RORC, ZFP36L1, EFCAB8, PIGM, CRACR2A, TADA1, RARG, CBLL1, SIGLEC7, PRH1, TSPYL4, KLRF2, CACNA2D4, SLC25A40, AP1G2, AP000350.10, RTKN2, B9D2, IFNL1, CD300C, TAPBP,
SIGLEC17P, SLFN12L, SLC61A1, SACM1L, PPCDC, SKAP1, BACC1, NHERF1, CD40LG, PRMT2IP, C5orf58, HELZ, POGLUT2, GALC, IL18R1, CATSPER1, PCIF1, COLQ, DRC2, PIM2, CEP83, IL23R, CDC14A, FAM169A, NCR3,
DHX35, NCR1, TNFRSF4, DCAF11, RCBTB2, PIK3CD, STK38, PLEKHN1, FSD1, RBPJ, NOTCH2NLA, TEC, TNFSF10, MYD88, AK3P5, ZNF764, TOR1A, SLC35D1, OSM, GAB3, CALM1, SLC25A35, OR7M1P, SPDYE21, TMEM216,
TRIM21, GPR171, KRT81, RAB37, STK17B, MEI1, MYO1F, LPXN, ATP8B4, TTLL10, UCP2, UEVLD, ESYT1, UBB, HACD4, PREX1, ATP5F1EP2, ARL6IP5, KLF12, RPA2, CYB561D2, ELAPOR1, MAPKAPK3, ELMO2, ALG12,
SNAP29, NPRL2, LCP2, FCER1G, DCUN1D1, B3GALT5, UBE3B, CASTOR1, ERAP1, CAPN12, ID2, CDC42, GPR174, ATF7IP2, FGD3, PTPRCAP, CDK2AP2, TNFRSF25, CNOT9, JAGN1, TNFSF11, EXOC2, ELOVL6, RP11-526D8.11, RPA1,
MTND5P2, RAC2, RABIF, UBAC2, C16orf54, TRGV10, GIMAP6, PSME2P2, CD58, PPP1R9A, CSF2, M6PR, RNF4, KIFAP3, CARD9, SPCS2P4, CS, GOT2P3, MSX2P1, RP11-420H19.3, TMPRSS3, KCTD7, RP11-295B17.6, FYTTD1, CORO2A,
JAML, ABRACL, POLR2G, PIGS, GLIPR2, RP11-254B13.4, RP11-1094M14.7, CD164, TRGV8, AC013264.1, TOX4, MYL12A, TMEM167A, XCL2, CENPK, CLDND1, IL1R1, NCR2, KRT18P31, CD200R1, RP11-402J7.2, KRT85, ASTE1, HOPX, SH3BGRL3,
GPR65, MARS2, PRR5, PIK3R5, THEM5, B3GNT7, GATA3, CCND2, ATG13, INPP5B, PAK2, DUSP10, RGS9, FAM217B, FLT3LG, EEF1A1P14, SEPTIN7P1, CD52, CTC-512J14.7, CMTM6, RTP4, ABHD15, MTCYBP3, RP11-178C3.1, RP3-497J21.1,
C11orf21, CCR6, IL12RB1, THEM4, PTGER2, TBR1, TNF, TMEM9B, PRKCQ, SGSH, PSMD10, ARL14EP, PLEKHF1, STX17, AHI1, XCL1, TESPA1, RPL31P33, GIMAP2, SNRPEP2, RP11-204C16.4, CD47, UBE2L6, TLDC2, C14orf119
